Organism: Rattus norvegicus
Source: MSigDB C2, Enrichment Map gene sets
Note: members projected from human orthologs

Genes (9):
Gna12, Lpar1, Lpar2, Lpar3, Prkacb, Prkag1, Prkar2a, Prkar2b, Rhoa

Pathway: BIOCARTA_AKAP13_PATHWAY
